# PTK7 (protein tyrosine kinase 7 (inactive))

Organism: Homo sapiens
Source: KEA3, GTEx.coexp library
Content: genes co-expressed with the kinase across GTEx samples

Co-expressed genes (300):
ACIN1, ACTG1, ADAM12, ADAMTS2, ADGRA2, ADNP, AGAP2-AS1, AJUBA, AMMECR1, ANKRD11, ANXA2, AQR, ARHGEF19, ATF6B, BNC2, C1QTNF6, CAD, CCAR1, CCBE1, CCDC80, CCN4, CD109, CDH11, CDH3, CDK13,
CDK15, CDK4, CEMIP, CEP135, CHST14, CKAP4, CLEC11A, CMKLR2, CNTROB, COL16A1, COL1A1, COL1A2, COL3A1, COL5A1, COL5A2, COL6A1, COL6A3, COPB1, CPZ, CTHRC1, CTSK, CTTN, CUL7, DCAF16, DDOST,
DIO3OS, DIRC1, DKK1, DVL2, DYNC2H1, EDA2R, EEF1A1, EEF1G, EEF2, EP400, EPG5, EPHB4, ERGIC3, ESR1, EVC, EXT2, FAF2, FAP, FBL, FBLN1, FBXW8, FKBP10, FKBP7, FOXL2, FOXL2NB,
FRMD6, FZD6, GANAB, GAS1RR, GAS5, GLI2, GLI3, GOPC, GPX8, HAUS5, HNRNPA0, HNRNPA1, HNRNPD, HOXD10, HOXD3, HOXD4, HOXD9, HS3ST3A1, HTR7P1, IFNE, IGF2BP2, ILF3, IMPDH2, INTS14, IRS1,
IRX2-DT, ISLR, KDELR1, KHSRP, LAMA1, LAMP1, LAPTM4A, LDB1, LINC00519, LINC01111, LINC01117, LINC01391, LINC01589, LINC02614, LINC02615, LNCTAM34A, LRRC41, LRRC8E, MAN1B1, MCC, MDK, MEX3A, MFAP2, MIR199A2, MIR503HG,
MKS1, MME, MMP14, MRC2, MSH6, MXRA8, MYOF, NBPF3, NFATC4, NIPAL2, NONO, NOTCH2, NPM1, NUP160, NYNRIN, OLFML3, OR7E12P, OSR2, OSTC, P3H1, P3H4, PABPC1, PAK4, PAPPA, PAQR7,
PCDH18, PCNX4, PCOLCE, PCOLCE-AS1, PDGFRA, PIP5K1A, POGLUT2, POLDIP3, PRKCSH, PRRC1, PRRC2C, PRSS12, PTBP1, PTPN13, QSER1, RACK1, RAI14, RBBP8, RCC2, RCN1, RECK, RPL10, RPL10A, RPL11, RPL12,
RPL13, RPL13A, RPL14, RPL15, RPL17, RPL18, RPL18A, RPL19, RPL23, RPL23A, RPL26, RPL27A, RPL28, RPL29, RPL3, RPL30, RPL31, RPL32, RPL35A, RPL36, RPL36A, RPL4, RPL41, RPL5, RPL6,
RPL7, RPL7A, RPL8, RPLP0, RPS10, RPS11, RPS12, RPS14, RPS15A, RPS16, RPS18, RPS19, RPS2, RPS24, RPS27, RPS27A, RPS3, RPS3A, RPS4X, RPS5, RPS6, RPS7, RPS8, RPS9, RPSA,
RSPO1, RTL10, RYK, SEC31A, SF3B3, SFT2D2, SH2D4A, SINHCAF, SLC12A9-AS1, SLC1A5, SLC24A1, SLC30A5, SLC38A2, SMAD5, SMARCAD1, SMO, SNAI2, SNHG29, SNHG32, SOX4, SPART-AS1, SPICE1, SPON2, SPTLC1, SRGAP1,
SRSF6, STT3A, STT3B, SULF2, SYTL4, TCEAL9, TCF23, TCTN2, TCTN3, TEX10, TM9SF4, TMEM119, TMEM200A, TMEM98, TMTC3, TOP1MT, TPM4, TRAM1, TRAM2, TRIP6, TRRAP, TSHZ3, TSPAN10, TTC17, TUG1,
TWIST1, TWIST2, UBAP2L, UBE2Z, UBXN8, UNK, VANGL1, VPS13B, WDR27, WNT5A, WT1, WT1-AS, XPC, ZC3HAV1L, ZFAS1, ZMIZ1-AS1, ZMYM1, ZMYM4, ZNF207, ZNF214, ZNF300, ZNF311, ZNF469, ZNF516, ZNF618
